GO0021522 spinal cord motor neuron differentiation
Rattus norvegicus, miEAA, miRWalk GO mature

microRNAs (1):
- rno-miR-31a-5p
